Phenotype: Short middle phalanx of finger
Species: Homo sapiens
Database: Human Phenotype Ontology gene annotations
Description: Short (hypoplastic) middle phalanx of finger, affecting one or more fingers.
Identifier: HP:0005819
Synonyms: Brachymesophalangy; Disproportionately short middle phalanges; Hypoplasia of the middle phalanges of the hand; Hypoplastic middle phalanges; Hypoplastic middle phalanx; Midphalangeal hypoplasia
Parent terms: is a Short finger; is a Short phalanx of finger; is a Aplasia/Hypoplasia of the middle phalanges of the hand
Child terms with annotated genes: Short middle phalanx of the 5th finger (25); Shortening of all middle phalanges of the fingers (7); Short middle phalanx of the 4th finger (4); Short middle phalanx of the 3rd finger (2); Short middle phalanx of the 2nd finger (9); Short proximal phalanx of thumb (3)

Genes with this phenotype in their diseases (29):
- VAC14 (VAC14 component of PIKFYVE complex): Yunis-Varon syndrome (ORPHA:3472, frequent)
- KDM6A (lysine demethylase 6A): Kabuki syndrome (ORPHA:2322, very frequent)
- ROR2 (ROR family WNT receptor 2): brachydactyly type B1 (OMIM:113000)
- RMP64 (ribonuclease MRP subunit p64): anauxetic dysplasia 3 (OMIM:618853, 5/5)
- DOCK6 (dedicator of cytokinesis 6): Adams-Oliver syndrome 2 (OMIM:614219, 1/2)
- PCNT (pericentrin): microcephalic osteodysplastic primordial dwarfism type II (OMIM:210720, occasional)
- GMNN (geminin DNA replication inhibitor): Meier-Gorlin syndrome 6 (OMIM:616835)
- MBD5 (methyl-CpG binding domain protein 5): intellectual developmental disorder, autosomal dominant 1 (OMIM:156200, 1/2)
- PTH1R (parathyroid hormone 1 receptor): Eiken syndrome (OMIM:600002, 1/1)
- BMP4 (bone morphogenetic protein 4): microphthalmia with brain and digit anomalies (OMIM:607932, 1/11)
- IFT140 (intraflagellar transport 140): short-rib thoracic dysplasia 9 with or without polydactyly (OMIM:266920, 2/2)
- PDE4D (phosphodiesterase 4D): PDE4D haploinsufficiency syndrome (ORPHA:439822, occasional)
- BMP2 (bone morphogenetic protein 2): Brachydactyly type A2 (ORPHA:93396, occasional)
- MYCN (MYCN proto-oncogene, bHLH transcription factor): Feingold syndrome type 1 (ORPHA:391641, very frequent); Feingold syndrome type 1 (OMIM:164280, 77/77)
- SLC26A2 (solute carrier family 26 member 2): atelosteogenesis type II (OMIM:256050)
- FGFR3 (fibroblast growth factor receptor 3): Achondroplasia (ORPHA:15, frequent); Muenke syndrome (OMIM:602849)
- TRPV4 (transient receptor potential cation channel subfamily V member 4): Digital Arthropathy-Brachydactyly, Familial (OMIM:606835); Spondylometaphyseal dysplasia, Kozlowski type (ORPHA:93314, frequent); Familial digital arthropathy-brachydactyly (ORPHA:85169, very frequent)
- TOP2B (DNA topoisomerase II beta): B-cell immunodeficiency, distal limb anomalies, and urogenital malformations (OMIM:609296, 1/1)
- GDF5 (growth differentiation factor 5): Angel-shaped phalango-epiphyseal dysplasia (ORPHA:63442, very frequent); Brachydactyly type A2 (ORPHA:93396, occasional); Brachydactyly type C (ORPHA:93384, very frequent); 1 more
- IFT57 (intraflagellar transport 57): orofaciodigital syndrome 18 (OMIM:617927)
- KMT2D (lysine methyltransferase 2D): Kabuki syndrome (ORPHA:2322, very frequent)
- PTBP1 (polypyrimidine tract binding protein 1): STAD syndrome (OMIM:621495, 2/23)
- COL10A1 (collagen type X alpha 1 chain): Schmid metaphyseal chondrodysplasia (OMIM:156500)
- IHH (Indian hedgehog signaling molecule): acrocapitofemoral dysplasia (OMIM:607778, 6/6); Brachydactyly type A1 (ORPHA:93388, very frequent)
- KMT2A (lysine methyltransferase 2A): Wiedemann-Steiner syndrome (OMIM:605130)
- MIR17HG (miR-17-92a-1 cluster host gene): Feingold syndrome type 2 (ORPHA:391646, very frequent)
- BMPR1B (bone morphogenetic protein receptor type 1B): Brachydactyly type A2 (ORPHA:93396, occasional); Brachydactyly type C (ORPHA:93384, very frequent); Brachydactyly type A1 (ORPHA:93388, very frequent)
- FIG4 (FIG4 phosphoinositide 5-phosphatase): Yunis-Varon syndrome (ORPHA:3472, frequent)
- POLA1 (DNA polymerase alpha 1, catalytic subunit): X-linked intellectual disability, van Esch type (OMIM:301030, 1/9)

Genes in whose patients this phenotype was looked for and not seen (2):
- CEP152 (centrosomal protein 152): Seckel syndrome 5 (OMIM:613823, 0/7)
- MYCN : Megalencephaly-Polydactyly Syndrome (OMIM:620748, 0/3)

Further genes annotated to more specific terms (28):
- ERF (ETS2 repressor factor)
- WNT5A (Wnt family member 5A)
- DVL1 (dishevelled segment polarity protein 1)
- FGFR2 (fibroblast growth factor receptor 2)
- ERI1 (exoribonuclease 1)
- TFAP2B (transcription factor AP-2 beta)
- TBX5 (T-box transcription factor 5)
- NIN (ninein)
- GNB2 (G protein subunit beta 2)
- ZRSR2 (zinc finger CCCH-type, RNA binding motif and serine/arginine rich 2)
- SRCAP (Snf2 related CREBBP activator protein)
- RUNX2 (RUNX family transcription factor 2)
- COL2A1 (collagen type II alpha 1 chain)
- MECOM (MDS1 and EVI1 complex locus)
- PUM1 (pumilio RNA binding family member 1)
- GJA1 (gap junction protein alpha 1)
- HOXD13 (homeobox D13)
- PHF6 (PHD finger protein 6)
- RBBP8 (RB binding protein 8, endonuclease)
- FGFR1 (fibroblast growth factor receptor 1)
- HOXA13 (homeobox A13)
- RAI1 (retinoic acid induced 1)
- GeneID:105259599
- NOG (noggin)
- EIF2AK3 (eukaryotic translation initiation factor 2 alpha kinase 3)
- IGF2 (insulin like growth factor 2)
- PUF60 (poly(U) binding splicing factor 60)
- INTU (inturned planar cell polarity protein)
